TG(18:1(11Z)/20:4(8Z,11Z,14Z,17Z)/22:2(13Z,16Z))
Homo sapiens, Harmonizome dataset HMDB Metabolites of Enzymes

Link: http://www.hmdb.ca/metabolites/HMDB49608
Set type: metabolite
Association: protein-metabolite associations by manual literature curation
Measurement: association by literature curation

Genes (34):
- APOA1 (apolipoprotein A1)
- APOA4 (apolipoprotein A4)
- APOA5 (apolipoprotein A5)
- APOB (apolipoprotein B)
- APOC3 (apolipoprotein C3)
- APOE (apolipoprotein E)
- CD36 (CD36 molecule (CD36 blood group))
- CEL (carboxyl ester lipase)
- CES1 (carboxylesterase 1)
- CETP (cholesteryl ester transfer protein)
- CPT1A (carnitine palmitoyltransferase 1A)
- CPT1B (carnitine palmitoyltransferase 1B)
- CPT2 (carnitine palmitoyltransferase 2)
- DGAT1 (diacylglycerol O-acyltransferase 1)
- DGAT2 (diacylglycerol O-acyltransferase 2)
- LIPA (lipase A, lysosomal acid type)
- LIPC (lipase C, hepatic type)
- LIPE (lipase E, hormone sensitive type)
- LIPF (lipase F, gastric type)
- LIPG (lipase G, endothelial type)
- LPL (lipoprotein lipase)
- MGLL (monoglyceride lipase)
- MOGAT1 (monoacylglycerol O-acyltransferase 1)
- MOGAT2 (monoacylglycerol O-acyltransferase 2)
- MOGAT3 (monoacylglycerol O-acyltransferase 3)
- MTTP (microsomal triglyceride transfer protein)
- P4HB (prolyl 4-hydroxylase subunit beta)
- PLB1 (phospholipase B1)
- PNLIP (pancreatic lipase)
- PNLIPRP1 (pancreatic lipase related protein 1)
- PNLIPRP2 (pancreatic lipase related protein 2 (gene/pseudogene))
- PNPLA3 (patatin like domain 3, 1-acylglycerol-3-phosphate O-acyltransferase)
- PNPLA4 (patatin like domain 4, phospholipase and triacylglycerol lipase)
- SLC27A1 (solute carrier family 27 member 1)
